negative regulation of inner ear auditory receptor cell differentiation (GO:0045608)
Mus musculus, miEAA, GO Annotations indirect mature

microRNAs (17):
- mmu-miR-124-5p
- mmu-miR-139-5p
- mmu-miR-146a-3p
- mmu-miR-146a-5p
- mmu-miR-146b-5p
- mmu-miR-1929-5p
- mmu-miR-1958
- mmu-miR-1a-3p
- mmu-miR-219a-5p
- mmu-miR-23b-3p
- mmu-miR-26a-5p
- mmu-miR-34a-3p
- mmu-miR-34a-5p
- mmu-miR-34c-5p
- mmu-miR-380-3p
- mmu-miR-7b-5p
- mmu-miR-9-5p
